# TG(24:0/18:3(9Z,12Z,15Z)/18:3(9Z,12Z,15Z))

Organism: Homo sapiens
Source: Harmonizome dataset HMDB Metabolites of Enzymes
Set type: metabolite
Association: protein-metabolite associations by manual literature curation
Measurement: association by literature curation

Genes (34):
PNLIPRP2, CEL, PNPLA4, MOGAT1, MTTP, PLB1, APOC3, LIPG, SLC27A1, APOB, LIPA, CES1, APOA5, P4HB, PNPLA3, DGAT2, CETP, CPT1B, CD36, DGAT1, MOGAT3, LIPE, CPT1A, APOA4, MOGAT2,
LPL, PNLIPRP1, APOE, CPT2, PNLIP, LIPF, APOA1, LIPC, MGLL

Link: http://www.hmdb.ca/metabolites/HMDB47574
